Set: embryonic body morphogenesis (GO:0010172)
Species: Caenorhabditis elegans
Database: WormEnrichr library GO Biological Process AutoRIF Predicted zscore
Set type: genes predicted for the term from their co-expression with genes already linked to it

Genes (200):
aat-3, afd-1, agr-1, ajm-1, alg-1, apa-2, arrd-4, atf-2, B0198.3, B0353.1, baz-2, bed-2, bet-2, C06B8.7, C16H3.3, C52B9.8, cam-1, cbp-1, cdc-25.2, cdh-1, cdh-3, cdh-4, cdh-9, ced-11, ceh-20,
ceh-6, chd-3, chd-7, chts-1, clec-78, cls-3, cnt-2, coh-1, col-121, col-76, crb-1, D2005.6, daf-1, daf-19, daf-3, ddr-1, ddr-2, dep-1, dex-1, dgn-1, din-1, dip-2, dlg-1, dpy-17, dpy-21,
dpy-22, dpy-27, dys-1, ebax-1, efn-4, egl-27, egl-30, egl-46, elks-1, ephx-1, eya-1, F07C6.4, F10G8.8, F11D5.1, F14B4.1, F26F12.3, F46H5.4, F47G4.4, F52G3.1, F53B3.5, F54C8.6, fln-2, fmi-1, fmil-1, frm-5.1,
gap-2, gck-4, gei-4, gei-8, gogo-1, gpb-1, grdn-1, hbl-1, hlb-1, hmp-1, hmr-1, hst-3.2, ifa-3, igcm-1, igcm-2, igcm-3, jac-1, jmjd-3.1, K01A2.3, K09F5.6, K10C3.4, kal-1, lam-2, ldb-1, let-526,
lgl-1, lin-17, lin-59, lit-1, lrch-1, lrk-1, lron-11, lrp-2, mab-20, madd-2, magi-1, mbk-2, mec-8, mel-11, mig-10, mig-15, mig-38, miz-1, myrf-2, nab-1, ncam-1, ncx-3, nlr-1, nsy-1, osg-1,
pha-4, pis-1, pkn-1, plx-1, plx-2, pqn-15, pqn-41, pqn-65, ptp-1, ptp-3, ptr-25, ptrn-1, R03H10.2, R04E5.8, R09E10.5, rga-2, rga-9, rho-1, rig-1, rpm-1, sam-10, sax-3, scd-1, sdn-1, set-16,
set-19, shn-1, slo-1, sma-1, sma-9, sor-1, spat-3, spc-1, src-1, sup-26, sup-37, syd-2, syd-9, syg-1, syg-2, T04F8.9, T09B4.5, tag-278, ten-1, tln-1, toca-1, toe-4, tol-1, ttx-1, ttyh-1,
unc-33, unc-34, unc-40, unc-44, unc-5, unc-53, unc-6, unc-70, unc-73, unc-84, vab-1, vab-15, vab-3, W03G11.4, wnk-1, Y39G10AR.11, Y43F8C.3, Y64G10A.7, Y75B8A.6, zag-1, zfh-2, zfp-1, ZK287.1, zoo-1, ztf-6
